transcription pausing by RNA polymerase II
Rattus norvegicus, Gene Ontology annotations

A transcription halt following transcription initiation but prior to elongation, during which RNA polymerase II pauses approximately 20-60 nucleotides downstream of the transcriptional start site before proceeding into productive elongation. Transcription pausing starts following phosphorylation of the C-terminal domain (CTD) of RNA polymerase II subunit POLR2A at Ser-5 and stops following phosphorylation of POLR2A by the P-TEFb complex.

Identifier: GO:0160239
Synonyms: promoter proximal pausing by RNA polymerase II
Parent terms: is a RNA biosynthetic process; part of transcription by RNA polymerase II
Aspect: biological process
Evidence codes: IEA electronic annotation; ISO sequence orthology

Genes annotated directly (1):
- Supt4h1 (SPT4 homolog, DSIF elongation factor subunit): involved in, ISO

Genes annotated directly: involved in, IEA; ISO (5):
Nelfa, Supt5h, Nelfb, Nelfcd, Nelfe
